microRNA set: negative regulation of double-strand break repair via homologous recombination (GO:2000042)
Species: Homo sapiens
Database: miEAA, GO Annotations indirect mature

microRNAs (623):
hsa-miR-7854-3p, hsa-miR-4659a-3p, hsa-miR-6770-5p, hsa-miR-4524a-5p, hsa-miR-5000-5p, hsa-miR-762, hsa-miR-4263, hsa-miR-183-5p, hsa-miR-375-3p, hsa-miR-4291, hsa-miR-6780a-3p, hsa-miR-3606-3p, hsa-miR-581, hsa-miR-3160-5p, hsa-miR-485-5p, hsa-miR-222-5p, hsa-miR-4688, hsa-miR-585-5p, hsa-miR-509-5p, hsa-miR-410-3p, hsa-miR-890, hsa-miR-3622b-5p, hsa-miR-4659b-3p, hsa-miR-4482-5p, hsa-miR-3156-5p,
hsa-miR-4657, hsa-miR-548ap-3p, hsa-miR-30e-5p, hsa-let-7i-3p, hsa-miR-4742-3p, hsa-miR-4747-5p, hsa-miR-8067, hsa-miR-7161-3p, hsa-miR-509-3-5p, hsa-miR-524-5p, hsa-miR-193b-3p, hsa-miR-7106-5p, hsa-miR-3689a-3p, hsa-miR-520h, hsa-miR-1908-5p, hsa-miR-367-3p, hsa-miR-133a-5p, hsa-miR-3714, hsa-miR-922, hsa-miR-16-2-3p, hsa-miR-19b-2-5p, hsa-miR-1255b-5p, hsa-miR-4324, hsa-miR-3671, hsa-miR-4695-5p,
hsa-miR-4640-5p, hsa-miR-20a-5p, hsa-miR-1323, hsa-miR-185-3p, hsa-miR-181a-5p, hsa-miR-518a-5p, hsa-miR-4498, hsa-miR-425-3p, hsa-miR-4722-3p, hsa-miR-6729-3p, hsa-miR-455-3p, hsa-miR-30d-5p, hsa-miR-548aa, hsa-miR-19a-3p, hsa-miR-106b-5p, hsa-miR-194-3p, hsa-miR-215-3p, hsa-miR-138-5p, hsa-miR-340-5p, hsa-miR-5680, hsa-miR-7851-3p, hsa-miR-7703, hsa-miR-4799-3p, hsa-miR-548t-3p, hsa-miR-7515,
hsa-miR-6131, hsa-miR-543, hsa-miR-767-5p, hsa-miR-497-5p, hsa-miR-1264, hsa-miR-216a-5p, hsa-miR-3691-5p, hsa-miR-92a-2-5p, hsa-miR-3616-3p, hsa-miR-98-3p, hsa-miR-6715b-5p, hsa-miR-6799-5p, hsa-miR-8061, hsa-miR-586, hsa-miR-502-5p, hsa-miR-5707, hsa-miR-1224-5p, hsa-miR-6508-5p, hsa-miR-6827-5p, hsa-miR-125b-5p, hsa-miR-548ay-3p, hsa-miR-8073, hsa-miR-885-3p, hsa-miR-6884-5p, hsa-miR-490-3p,
hsa-miR-6757-5p, hsa-miR-192-5p, hsa-miR-4478, hsa-miR-6737-5p, hsa-miR-16-5p, hsa-miR-383-5p, hsa-miR-4786-5p, hsa-miR-5583-5p, hsa-miR-6894-5p, hsa-miR-3163, hsa-miR-548p, hsa-miR-6773-3p, hsa-miR-6165, hsa-miR-5698, hsa-miR-4282, hsa-miR-548as-3p, hsa-miR-548av-3p, hsa-miR-4664-5p, hsa-miR-6787-5p, hsa-miR-590-5p, hsa-miR-3617-3p, hsa-miR-423-5p, hsa-miR-187-5p, hsa-miR-6865-5p, hsa-miR-22-5p,
hsa-miR-561-3p, hsa-miR-6083, hsa-miR-519d-3p, hsa-miR-6875-3p, hsa-miR-6779-5p, hsa-miR-5088-5p, hsa-miR-6832-5p, hsa-miR-92b-3p, hsa-miR-608, hsa-miR-6741-3p, hsa-miR-4776-3p, hsa-miR-4796-3p, hsa-miR-590-3p, hsa-miR-335-5p, hsa-let-7b-5p, hsa-miR-4746-5p, hsa-miR-5194, hsa-miR-4704-3p, hsa-miR-548ah-5p, hsa-miR-6738-5p, hsa-miR-10a-5p, hsa-miR-137-3p, hsa-miR-495-3p, hsa-miR-532-3p, hsa-miR-3143,
hsa-miR-5588-5p, hsa-miR-1185-2-3p, hsa-miR-6727-3p, hsa-miR-548v, hsa-miR-299-5p, hsa-miR-20b-5p, hsa-miR-6512-3p, hsa-miR-5591-5p, hsa-miR-4716-5p, hsa-miR-4491, hsa-miR-498-5p, hsa-miR-6076, hsa-miR-550b-2-5p, hsa-miR-6868-5p, hsa-miR-6780a-5p, hsa-miR-142-3p, hsa-miR-3670, hsa-miR-124-3p, hsa-miR-1324, hsa-miR-3910, hsa-miR-576-3p, hsa-miR-4269, hsa-miR-6809-5p, hsa-miR-128-2-5p, hsa-miR-3621,
hsa-miR-4264, hsa-miR-4653-3p, hsa-miR-320c, hsa-miR-5580-3p, hsa-miR-2115-3p, hsa-miR-339-3p, hsa-miR-484, hsa-miR-544b, hsa-miR-6505-3p, hsa-miR-8485, hsa-miR-766-3p, hsa-miR-6861-5p, hsa-miR-31-5p, hsa-miR-103a-3p, hsa-miR-4514, hsa-miR-197-3p, hsa-miR-454-3p, hsa-miR-1297, hsa-miR-7-5p, hsa-miR-664a-5p, hsa-miR-4261, hsa-miR-6501-3p, hsa-miR-3619-5p, hsa-miR-548at-5p, hsa-miR-4724-5p,
hsa-miR-365a-3p, hsa-miR-513c-3p, hsa-miR-6785-5p, hsa-miR-5706, hsa-miR-6877-5p, hsa-miR-329-3p, hsa-miR-297, hsa-miR-527, hsa-miR-26a-5p, hsa-miR-6788-5p, hsa-miR-6794-5p, hsa-miR-3156-3p, hsa-miR-1912-3p, hsa-miR-4773, hsa-miR-6792-3p, hsa-miR-573, hsa-miR-6089, hsa-miR-583, hsa-miR-25-3p, hsa-miR-125b-2-3p, hsa-miR-190a-3p, hsa-miR-5006-5p, hsa-miR-4651, hsa-miR-2114-5p, hsa-miR-6743-5p,
hsa-miR-6747-5p, hsa-let-7a-2-3p, hsa-miR-514b-3p, hsa-miR-489-3p, hsa-miR-150-5p, hsa-miR-1233-5p, hsa-miR-6895-5p, hsa-miR-320b, hsa-miR-181d-5p, hsa-miR-4429, hsa-miR-6797-3p, hsa-miR-4457, hsa-miR-4691-3p, hsa-miR-548x-5p, hsa-miR-4672, hsa-miR-6514-5p, hsa-miR-1914-3p, hsa-miR-4795-5p, hsa-miR-6838-5p, hsa-miR-4519, hsa-miR-296-3p, hsa-miR-4764-5p, hsa-miR-5587-5p, hsa-miR-3129-3p, hsa-miR-5589-5p,
hsa-miR-5683, hsa-miR-95-5p, hsa-miR-92a-3p, hsa-miR-6819-5p, hsa-miR-203a-3p, hsa-miR-17-5p, hsa-miR-181c-5p, hsa-miR-4284, hsa-miR-5008-5p, hsa-miR-877-5p, hsa-miR-1299, hsa-miR-3913-3p, hsa-miR-3154, hsa-miR-1909-3p, hsa-miR-499b-3p, hsa-miR-6502-3p, hsa-miR-3925-5p, hsa-miR-3184-3p, hsa-miR-6870-5p, hsa-miR-6835-3p, hsa-miR-5579-3p, hsa-miR-6511b-5p, hsa-miR-5697, hsa-miR-1197, hsa-miR-6891-5p,
hsa-miR-499a-3p, hsa-miR-4252, hsa-miR-4719, hsa-miR-4680-5p, hsa-miR-619-5p, hsa-miR-1304-3p, hsa-miR-7977, hsa-miR-3918, hsa-miR-223-5p, hsa-miR-194-5p, hsa-miR-513b-5p, hsa-miR-3609, hsa-miR-1273h-5p, hsa-miR-15b-5p, hsa-miR-424-5p, hsa-let-7g-3p, hsa-miR-27a-5p, hsa-miR-4767, hsa-miR-6085, hsa-miR-221-5p, hsa-miR-363-5p, hsa-miR-4737, hsa-miR-378a-3p, hsa-miR-4772-5p, hsa-miR-493-5p,
hsa-miR-30b-5p, hsa-miR-4729, hsa-miR-4794, hsa-miR-761, hsa-miR-6513-3p, hsa-miR-363-3p, hsa-miR-5196-5p, hsa-miR-3605-5p, hsa-miR-6789-5p, hsa-miR-1277-5p, hsa-miR-514a-5p, hsa-miR-223-3p, hsa-miR-187-3p, hsa-miR-548g-5p, hsa-miR-920, hsa-miR-6833-5p, hsa-miR-6864-3p, hsa-miR-100-5p, hsa-miR-4634, hsa-miR-5591-3p, hsa-miR-4697-3p, hsa-miR-4666b, hsa-miR-342-5p, hsa-miR-554, hsa-miR-7844-5p,
hsa-miR-30b-3p, hsa-miR-3133, hsa-miR-3149, hsa-miR-7111-5p, hsa-miR-4524b-5p, hsa-miR-361-3p, hsa-miR-377-3p, hsa-miR-4709-3p, hsa-miR-1207-3p, hsa-miR-33a-3p, hsa-miR-138-2-3p, hsa-miR-621, hsa-miR-548ba, hsa-miR-4255, hsa-miR-7-2-3p, hsa-miR-649, hsa-miR-3935, hsa-miR-4511, hsa-miR-769-5p, hsa-miR-5583-3p, hsa-miR-5588-3p, hsa-miR-615-5p, hsa-miR-6812-5p, hsa-miR-4789-5p, hsa-miR-4528,
hsa-miR-155-5p, hsa-miR-4534, hsa-miR-362-3p, hsa-miR-6849-3p, hsa-miR-3146, hsa-miR-3928-3p, hsa-miR-411-5p, hsa-miR-3130-5p, hsa-miR-510-3p, hsa-miR-1271-3p, hsa-miR-6744-5p, hsa-miR-4468, hsa-miR-6747-3p, hsa-miR-4329, hsa-miR-4790-3p, hsa-miR-6836-5p, hsa-miR-30c-2-3p, hsa-miR-6745, hsa-miR-545-3p, hsa-miR-508-5p, hsa-miR-8082, hsa-miR-19b-1-5p, hsa-miR-342-3p, hsa-miR-4660, hsa-miR-214-3p,
hsa-miR-1972, hsa-miR-4300, hsa-miR-3674, hsa-miR-6802-5p, hsa-miR-548at-3p, hsa-let-7a-3p, hsa-miR-128-1-5p, hsa-miR-450a-5p, hsa-miR-3668, hsa-miR-548aj-5p, hsa-miR-374b-5p, hsa-miR-6132, hsa-miR-4480, hsa-miR-216b-3p, hsa-miR-4428, hsa-let-7f-2-3p, hsa-miR-6813-5p, hsa-miR-5584-3p, hsa-miR-548f-5p, hsa-miR-6864-5p, hsa-miR-505-3p, hsa-miR-1976, hsa-miR-2278, hsa-miR-4699-5p, hsa-miR-548b-3p,
hsa-miR-4251, hsa-miR-548n, hsa-miR-5571-5p, hsa-miR-3616-5p, hsa-miR-26b-5p, hsa-miR-149-5p, hsa-miR-3941, hsa-miR-4418, hsa-miR-1200, hsa-miR-5002-3p, hsa-miR-624-3p, hsa-miR-6720-5p, hsa-let-7b-3p, hsa-miR-1537-5p, hsa-miR-29a-3p, hsa-miR-18a-5p, hsa-miR-4301, hsa-miR-4465, hsa-miR-570-3p, hsa-miR-4779, hsa-miR-6742-5p, hsa-miR-5700, hsa-miR-4286, hsa-miR-3672, hsa-miR-4718,
hsa-miR-7704, hsa-miR-423-3p, hsa-miR-605-3p, hsa-miR-6722-3p, hsa-miR-215-5p, hsa-miR-4766-5p, hsa-miR-675-3p, hsa-miR-6825-5p, hsa-miR-132-3p, hsa-miR-6726-5p, hsa-miR-503-3p, hsa-miR-6890-5p, hsa-miR-4717-5p, hsa-miR-765, hsa-miR-8062, hsa-miR-4716-3p, hsa-miR-1304-5p, hsa-miR-6768-5p, hsa-miR-18a-3p, hsa-miR-19a-5p, hsa-miR-186-5p, hsa-miR-4312, hsa-miR-3689b-3p, hsa-miR-7-1-3p, hsa-miR-21-5p,
hsa-miR-3689c, hsa-miR-802, hsa-miR-1295b-5p, hsa-miR-1255a, hsa-miR-6815-5p, hsa-miR-603, hsa-miR-6507-5p, hsa-miR-6835-5p, hsa-miR-1255b-2-3p, hsa-miR-4422, hsa-miR-4638-5p, hsa-miR-513a-3p, hsa-miR-3929, hsa-miR-129-5p, hsa-miR-128-3p, hsa-miR-182-5p, hsa-miR-4482-3p, hsa-miR-491-3p, hsa-miR-6734-5p, hsa-miR-4666a-5p, hsa-miR-30c-1-3p, hsa-miR-210-3p, hsa-miR-374a-5p, hsa-miR-205-3p, hsa-miR-4999-5p,
hsa-miR-32-5p, hsa-miR-4782-5p, hsa-miR-6888-5p, hsa-miR-4738-3p, hsa-miR-3158-3p, hsa-miR-634, hsa-miR-6871-5p, hsa-miR-935, hsa-miR-1226-5p, hsa-miR-548ai, hsa-miR-651-3p, hsa-miR-181b-5p, hsa-miR-4720-5p, hsa-let-7f-1-3p, hsa-miR-17-3p, hsa-miR-127-3p, hsa-miR-877-3p, hsa-miR-320a-3p, hsa-miR-4437, hsa-miR-374a-3p, hsa-miR-2052, hsa-miR-5001-5p, hsa-miR-6801-5p, hsa-miR-1468-3p, hsa-miR-550a-3-5p,
hsa-miR-376a-5p, hsa-miR-520d-5p, hsa-miR-522-3p, hsa-miR-3179, hsa-miR-30a-5p, hsa-miR-3921, hsa-miR-3972, hsa-miR-6761-5p, hsa-miR-3165, hsa-miR-3155b, hsa-miR-4728-5p, hsa-miR-4721, hsa-miR-455-5p, hsa-miR-6758-3p, hsa-miR-30c-5p, hsa-miR-577, hsa-miR-3128, hsa-miR-195-3p, hsa-let-7c-3p, hsa-miR-3978, hsa-miR-3157-5p, hsa-miR-5688, hsa-miR-3173-3p, hsa-miR-6778-5p, hsa-miR-5708,
hsa-miR-600, hsa-miR-744-5p, hsa-miR-6506-5p, hsa-miR-1229-3p, hsa-miR-3184-5p, hsa-miR-195-5p, hsa-miR-140-3p, hsa-miR-520g-3p, hsa-miR-5004-5p, hsa-miR-216b-5p, hsa-miR-4524a-3p, hsa-miR-3190-3p, hsa-miR-5011-3p, hsa-miR-4661-5p, hsa-miR-4433a-5p, hsa-miR-516b-5p, hsa-miR-494-3p, hsa-miR-4793-3p, hsa-miR-4694-3p, hsa-miR-615-3p, hsa-miR-16-1-3p, hsa-miR-106a-3p, hsa-miR-6883-5p, hsa-miR-218-5p, hsa-miR-6716-5p,
hsa-miR-361-5p, hsa-miR-550a-5p, hsa-miR-5695, hsa-miR-224-3p, hsa-miR-548ag, hsa-miR-503-5p, hsa-miR-887-5p, hsa-miR-9-3p, hsa-miR-19b-3p, hsa-miR-4769-5p, hsa-miR-646, hsa-miR-24-3p, hsa-miR-421, hsa-miR-4654, hsa-miR-5089-5p, hsa-miR-514a-3p, hsa-miR-3155a, hsa-miR-548aw, hsa-miR-665, hsa-miR-6813-3p, hsa-miR-221-3p, hsa-miR-1202, hsa-miR-545-5p, hsa-miR-4279, hsa-miR-3615,
hsa-miR-4683, hsa-miR-320d, hsa-miR-3126-3p, hsa-miR-5011-5p, hsa-miR-4781-5p, hsa-miR-93-5p, hsa-miR-4653-5p, hsa-miR-548t-5p, hsa-miR-5692a, hsa-miR-222-3p, hsa-miR-149-3p, hsa-miR-4530, hsa-miR-4490, hsa-miR-148a-5p, hsa-miR-708-3p, hsa-miR-4508, hsa-miR-548o-3p, hsa-miR-548az-5p, hsa-miR-4692, hsa-miR-181a-2-3p, hsa-miR-96-5p, hsa-miR-6765-5p, hsa-miR-4751, hsa-miR-15a-5p, hsa-miR-6090,
hsa-miR-6776-3p, hsa-miR-372-5p, hsa-miR-1256, hsa-miR-3915, hsa-miR-4691-5p, hsa-miR-4492, hsa-miR-4726-5p, hsa-miR-5089-3p, hsa-miR-10b-5p, hsa-miR-8055, hsa-miR-4781-3p, hsa-miR-500a-3p, hsa-miR-570-5p, hsa-miR-1185-1-3p, hsa-miR-4742-5p, hsa-miR-548g-3p, hsa-miR-4723-5p, hsa-miR-6811-5p, hsa-miR-500b-3p, hsa-miR-4760-5p, hsa-miR-1252-5p, hsa-miR-663a, hsa-miR-1307-3p
